DTX2 (Homo sapiens): relations recorded in curated interaction databases

DTX2 interacts with ABHD11 (IntAct/BioGRID) [PMID 32296183]; ABHD16A (IntAct/BioGRID) [PMID 21516116, 25416956, 31515488, 32296183]; ACACA (BioGRID) [PMID 35198878]; ACACB (BioGRID) [PMID 35198878]; ACTMAP (IntAct/BioGRID) [PMID 32296183]; ADD3 (BioGRID) [PMID 35198878]; AHCTF1 (BioGRID) [PMID 35198878]; AIPL1 (BioGRID) [PMID 35198878]; AKAP8 (BioGRID) [PMID 35198878]; ALKBH4 (IntAct/BioGRID) [PMID 21516116, 25416956, 31515488, 32296183]; ANAPC11 (IntAct/BioGRID) [PMID 32296183]; ANTKMT (IntAct/BioGRID) [PMID 32296183]; ANXA13 (BioGRID) [PMID 35198878]; ARHGAP29 (BioGRID) [PMID 35198878]; ARHGAP32 (BioGRID) [PMID 35198878]; ARHGEF11 (BioGRID) [PMID 35198878]; ARID5A (IntAct/BioGRID) [PMID 32296183]; ARMC7 (IntAct/BioGRID) [PMID 32296183]; ARNT2 (IntAct/BioGRID) [PMID 24722188, 32296183]; ATP2B4 (BioGRID) [PMID 35198878]; BCL2L11 (IntAct/BioGRID) [PMID 32296183]; BCL9 (BioGRID) [PMID 35198878]; BCL9L (BioGRID) [PMID 35198878]; BCOR (BioGRID) [PMID 35198878]; BICRAL (IntAct/BioGRID) [PMID 32296183].
DTX2 interacts with C10orf55 (IntAct/BioGRID) [PMID 32296183]; C15orf39 (BioGRID) [PMID 35198878]; C1orf94 (IntAct/BioGRID) [PMID 25416956]; C22orf39 (IntAct/BioGRID) [PMID 32296183]; CCAR1 (BioGRID) [PMID 35198878]; CCDC120 (BioGRID) [PMID 35198878]; CCDC57 (IntAct/BioGRID) [PMID 32296183]; CEBPB (BioGRID) [PMID 35198878]; CEP85 (BioGRID) [PMID 35198878]; CFAP68 (IntAct/BioGRID) [PMID 32296183]; CHERP (BioGRID) [PMID 35198878]; CIMIP1 (IntAct/BioGRID) [PMID 32296183]; CLPP (IntAct/BioGRID) [PMID 32296183]; COA6 (IntAct/BioGRID) [PMID 32296183]; COQ8A (IntAct/BioGRID) [PMID 25910212]; CPSF6 (BioGRID) [PMID 35198878]; CPSF7 (BioGRID) [PMID 35198878]; CROCC (BioGRID) [PMID 35198878]; CRTC2 (BioGRID) [PMID 35198878]; CRTC3 (BioGRID) [PMID 35198878]; CTBP1 (BioGRID) [PMID 35198878]; DAB2 (BioGRID) [PMID 35198878]; DAG1 (BioGRID) [PMID 35198878]; DAZAP2 (IntAct/BioGRID) [PMID 32296183]; DCBLD1 (BioGRID) [PMID 35198878].
DTX2 interacts with DDX5 (BioGRID) [PMID 35198878]; DLX6 (BioGRID) [PMID 35198878]; DOK3 (IntAct/BioGRID) [PMID 32296183]; DSG2 (BioGRID) [PMID 35198878]; DTX1 (HPRD) [PMID 11226752]; DTX3 (HPRD) [PMID 11226752]; ECM1 (IntAct/BioGRID) [PMID 32296183]; ECSIT (IntAct/BioGRID) [PMID 32296183]; EGFR (BioGRID) [PMID 35198878]; EIF4ENIF1 (IntAct/BioGRID) [PMID 21516116, 25416956]; EIF4G1 (IntAct/BioGRID) [PMID 32296183]; ELAVL1 (BioGRID) [PMID 35198878]; EMD (BioGRID) [PMID 35198878]; EPN3 (BioGRID) [PMID 35198878]; ERBB2 (BioGRID) [PMID 35198878]; ERBIN (BioGRID) [PMID 35198878]; ESRP2 (BioGRID) [PMID 35198878]; ESS2 (BioGRID) [PMID 35198878]; ETV3 (BioGRID) [PMID 35198878]; ETV6 (BioGRID) [PMID 32296183]; EWSR1 (BioGRID) [PMID 35198878]; EYA2 (IntAct/BioGRID) [PMID 32296183]; FAM111B (BioGRID) [PMID 35198878]; FAM131B (BioGRID) [PMID 35198878]; FAM168A (IntAct/BioGRID) [PMID 25416956, 32296183].
DTX2 interacts with FCRL4 (IntAct/BioGRID) [PMID 32296183]; FHL2 (IntAct/BioGRID) [PMID 25416956]; FHL5 (IntAct/BioGRID) [PMID 32296183]; FIP1L1 (BioGRID) [PMID 35198878]; FLYWCH2 (BioGRID) [PMID 35198878]; FOXI1 (IntAct/BioGRID) [PMID 32296183]; FOXP1 (BioGRID) [PMID 32296183]; FTO (IntAct/BioGRID) [PMID 32296183]; FUBP3 (BioGRID) [PMID 35198878]; GLYCTK (IntAct/BioGRID) [PMID 25416956, 32296183]; GOLGA2 (IntAct/BioGRID) [PMID 25416956]; GPRC5A (BioGRID) [PMID 35198878]; GPS2 (BioGRID) [PMID 35198878]; GSE1 (BioGRID) [PMID 35198878]; H3C1 (BioGRID) [PMID 32937373]; H3C10 (BioGRID) [PMID 32937373]; H3C11 (BioGRID) [PMID 32937373]; H3C12 (BioGRID) [PMID 32937373]; H3C2 (BioGRID) [PMID 32937373]; H3C3 (BioGRID) [PMID 32937373]; H3C4 (BioGRID) [PMID 32937373]; H3C6 (BioGRID) [PMID 32937373]; H3C7 (BioGRID) [PMID 32937373]; H3C8 (BioGRID) [PMID 32937373]; H4C1 (IntAct/BioGRID) [PMID 30021884].
DTX2 interacts with H4C11 (IntAct/BioGRID) [PMID 30021884]; H4C12 (IntAct/BioGRID) [PMID 30021884]; H4C13 (IntAct/BioGRID) [PMID 30021884]; H4C14 (IntAct/BioGRID) [PMID 30021884]; H4C15 (IntAct/BioGRID) [PMID 30021884]; H4C16 (IntAct/BioGRID) [PMID 30021884]; H4C2 (IntAct/BioGRID) [PMID 30021884]; H4C3 (IntAct/BioGRID) [PMID 30021884]; H4C4 (IntAct/BioGRID) [PMID 30021884]; H4C5 (IntAct/BioGRID) [PMID 30021884]; H4C6 (IntAct/BioGRID) [PMID 30021884]; H4C8 (IntAct/BioGRID) [PMID 30021884]; H4C9 (IntAct/BioGRID) [PMID 30021884]; HDC (IntAct/BioGRID) [PMID 25416956]; HGS (IntAct/BioGRID) [PMID 32296183]; HLA-C (BioGRID) [PMID 35198878]; HLTF (BioGRID) [PMID 32937373]; HLX (IntAct/BioGRID) [PMID 32296183]; HNRNPA0 (BioGRID) [PMID 35198878]; HNRNPA3 (BioGRID) [PMID 35198878]; HNRNPD (BioGRID) [PMID 35198878]; HNRNPF (BioGRID) [PMID 35198878]; HNRNPH1 (BioGRID) [PMID 26760575, 35198878]; HNRNPM (BioGRID) [PMID 35198878]; HOXA1 (IntAct/BioGRID) [PMID 32296183].
DTX2 interacts with HOXB2 (IntAct/BioGRID) [PMID 32296183]; HOXD12 (IntAct/BioGRID) [PMID 32296183]; HPCA (IntAct/BioGRID) [PMID 32296183, 33961781]; HPCAL1 (IntAct/BioGRID/HPRD) [PMID 16189514, 32296183, 35198878]; HPCAL4 (IntAct/BioGRID/HPRD) [PMID 16189514, 25416956, 32296183]; HSFY1 (IntAct/BioGRID) [PMID 32296183]; HSFY2 (IntAct/BioGRID) [PMID 32296183]; IKZF3 (IntAct/BioGRID) [PMID 32296183]; JMJD1C (BioGRID) [PMID 35198878]; JUP (BioGRID) [PMID 35198878]; KANK2 (IntAct/BioGRID) [PMID 32296183]; KHDRBS1 (BioGRID) [PMID 35198878]; KHSRP (BioGRID) [PMID 35198878]; KIAA0319L (BioGRID) [PMID 35198878]; KIRREL1 (BioGRID) [PMID 35198878]; KLC3 (IntAct/BioGRID) [PMID 25416956]; KLHDC7B (IntAct/BioGRID) [PMID 32296183]; KPNA1 (BioGRID) [PMID 35198878]; KRTAP11-1 (IntAct/BioGRID) [PMID 32296183]; KRTAP13-3 (IntAct/BioGRID) [PMID 32296183]; KRTAP15-1 (IntAct/BioGRID) [PMID 32296183]; KRTAP19-1 (IntAct/BioGRID) [PMID 32296183]; KRTAP19-6 (IntAct/BioGRID) [PMID 32296183]; KRTAP19-7 (IntAct/BioGRID) [PMID 32296183]; KRTAP26-1 (IntAct/BioGRID) [PMID 25416956].
DTX2 interacts with KRTAP6-1 (IntAct/BioGRID) [PMID 32296183]; KRTAP7-1 (IntAct/BioGRID) [PMID 32296183]; KRTAP8-1 (IntAct/BioGRID) [PMID 32296183]; L3MBTL3 (BioGRID) [PMID 35198878]; LAMTOR1 (BioGRID) [PMID 35198878]; LASP1 (IntAct/BioGRID) [PMID 32296183]; LATS2 (BioGRID) [PMID 35198878]; LBR (BioGRID) [PMID 35198878]; LDB1 (BioGRID) [PMID 35198878]; LEMD3 (BioGRID) [PMID 35198878]; LLGL1 (BioGRID) [PMID 35198878]; LMNA (BioGRID) [PMID 32344865]; LNX1 (IntAct/BioGRID) [PMID 32296183]; LRP2BP (IntAct/BioGRID) [PMID 32296183]; LSR (BioGRID) [PMID 35198878]; MARK2 (BioGRID) [PMID 35198878]; MATR3 (BioGRID) [PMID 35198878]; MBD3L1 (IntAct/BioGRID) [PMID 32296183]; MBNL1 (BioGRID) [PMID 35198878]; MCCC1 (BioGRID) [PMID 35198878]; MCM2 (BioGRID) [PMID 25963833]; MCM3AP (BioGRID) [PMID 35198878]; MDC1 (BioGRID) [PMID 22990118]; MECOM (BioGRID) [PMID 35198878]; MED15 (BioGRID) [PMID 35198878].
DTX2 interacts with MED19 (IntAct/BioGRID) [PMID 32296183]; MPZL1 (BioGRID) [PMID 35198878]; MSS51 (IntAct/BioGRID) [PMID 32296183]; MT-CO2 (BioGRID) [PMID 35198878]; MVP (IntAct/BioGRID) [PMID 32296183]; MXRA8 (IntAct/BioGRID) [PMID 32296183]; N4BP3 (BioGRID) [PMID 35198878]; NCALD (IntAct/BioGRID/HPRD) [PMID 16189514, 21516116, 25416956]; NCOA3 (BioGRID) [PMID 35198878]; NCOA5 (BioGRID) [PMID 35198878]; NCOR1 (BioGRID) [PMID 35198878]; NCOR2 (BioGRID) [PMID 35198878]; NCS1 (IntAct/BioGRID/HPRD) [PMID 16189514, 21516116, 25416956, 32296183]; NDC1 (BioGRID) [PMID 35198878]; NECTIN2 (BioGRID) [PMID 35198878]; NFIA (BioGRID) [PMID 35198878]; NFIB (BioGRID) [PMID 35198878]; NFIC (BioGRID) [PMID 35198878]; NFIX (BioGRID) [PMID 35198878]; NHLRC4 (IntAct/BioGRID) [PMID 32296183]; NIF3L1 (IntAct/BioGRID) [PMID 32296183]; NME4 (IntAct/BioGRID) [PMID 32296183]; NOTCH1 (BioGRID/HPRD) [PMID 11226752, 35198878]; NOTCH2 (BioGRID) [PMID 35198878]; NOTCH3 (BioGRID) [PMID 35198878].
DTX2 interacts with NUDCD1 (IntAct) [PMID 29021621]; NUDT21 (BioGRID) [PMID 35198878]; NUMB (BioGRID) [PMID 35198878]; NUP107 (BioGRID) [PMID 35198878]; NUP133 (BioGRID) [PMID 35198878]; NUP153 (BioGRID) [PMID 35198878]; NUP155 (BioGRID) [PMID 35198878]; NUP160 (BioGRID) [PMID 35198878]; NUP35 (BioGRID) [PMID 32344865, 35198878]; NUP42 (BioGRID) [PMID 35198878]; NUP50 (BioGRID) [PMID 35198878]; NUP58 (BioGRID) [PMID 35198878]; NUP85 (BioGRID) [PMID 35198878]; NUP98 (BioGRID) [PMID 35198878]; OIP5 (IntAct/BioGRID) [PMID 32296183]; PARP1 (BioGRID) [PMID 32937373]; PARP10 (BioGRID) [PMID 36197986]; PATJ (BioGRID) [PMID 35198878]; PAX5 (IntAct/BioGRID) [PMID 32296183]; PCF11 (BioGRID) [PMID 35198878]; PFKP (BioGRID) [PMID 35198878]; PFN1 (BioGRID) [PMID 35198878]; PIAS1 (BioGRID) [PMID 35198878]; PIAS2 (BioGRID) [PMID 35198878]; PITX3 (BioGRID) [PMID 35198878].
DTX2 interacts with PKP3 (BioGRID) [PMID 35198878]; PKP4 (BioGRID) [PMID 35198878]; PLEKHA7 (BioGRID) [PMID 35198878]; PLEKHF2 (IntAct/BioGRID) [PMID 25416956]; PLEKHG4 (IntAct/BioGRID) [PMID 32296183]; PLSCR1 (IntAct/BioGRID/HPRD) [PMID 16189514]; POGZ (IntAct/BioGRID) [PMID 32296183]; POM121C (BioGRID) [PMID 35198878]; PRR12 (BioGRID) [PMID 35198878]; PRR32 (IntAct/BioGRID) [PMID 32296183]; PRR34 (IntAct/BioGRID) [PMID 32296183]; PSMB4 (IntAct/BioGRID) [PMID 32296183]; QARS1 (IntAct/BioGRID) [PMID 21516116, 25416956]; R3HDM1 (BioGRID) [PMID 35198878]; RAD54L2 (BioGRID) [PMID 35198878]; RAI1 (BioGRID) [PMID 35198878]; RAVER1 (BioGRID) [PMID 35198878]; RAVER2 (BioGRID) [PMID 35198878]; RBBP4 (BioGRID) [PMID 35198878]; RBM10 (BioGRID) [PMID 35198878]; RBM11 (IntAct/BioGRID) [PMID 32296183]; RBM12B (BioGRID) [PMID 35198878]; RBM14 (BioGRID) [PMID 35198878]; RBM27 (BioGRID) [PMID 35198878]; RBM33 (BioGRID) [PMID 35198878].
DTX2 interacts with RBM4 (BioGRID) [PMID 35198878]; RBM47 (BioGRID) [PMID 35198878]; RBM6 (BioGRID) [PMID 35198878]; RBMX (BioGRID) [PMID 35198878]; RBPMS (IntAct/BioGRID/HPRD) [PMID 16189514, 25416956]; RFX6 (IntAct/BioGRID/HPRD) [PMID 16189514, 25416956]; RFX7 (BioGRID) [PMID 35198878]; RHOXF2 (IntAct/BioGRID/HPRD) [PMID 16189514]; RIGI (BioGRID) [PMID 32513696]; RIMBP3 (IntAct/BioGRID) [PMID 21516116, 25416956]; ROR2 (BioGRID) [PMID 35198878]; RPA1 (BioGRID) [PMID 32937373]; RPA2 (BioGRID) [PMID 32937373]; RPA3 (BioGRID) [PMID 32937373]; RPL27A (BioGRID) [PMID 35198878]; RPRD2 (BioGRID) [PMID 35198878]; RUNX1 (BioGRID) [PMID 28536267]; RUSC1 (IntAct/BioGRID) [PMID 32296183]; SAXO4 (IntAct/BioGRID) [PMID 32296183]; SCAF8 (BioGRID) [PMID 35198878]; SEC16A (BioGRID) [PMID 35198878]; SEC22A (IntAct/BioGRID) [PMID 21516116, 25416956, 32296183]; SEC23A (IntAct/BioGRID) [PMID 32296183]; SEC23B (IntAct/BioGRID) [PMID 25416956]; SENP1 (BioGRID) [PMID 35198878].
DTX2 interacts with SEPSECS (IntAct/BioGRID) [PMID 32296183]; SF1 (BioGRID) [PMID 35198878]; SFN (IntAct/BioGRID) [PMID 15778465]; SFPQ (BioGRID) [PMID 35198878]; SFXN4 (BioGRID) [PMID 32937373]; SH3BP4 (BioGRID) [PMID 35198878]; SHB (BioGRID) [PMID 35198878]; SHROOM3 (BioGRID) [PMID 35198878]; SLC22A18AS (IntAct/BioGRID) [PMID 32296183]; SLC30A6 (BioGRID) [PMID 35198878]; SLC4A7 (BioGRID) [PMID 35198878]; SLC6A9 (BioGRID) [PMID 35198878]; SLITRK5 (BioGRID) [PMID 35198878]; SOHLH1 (IntAct/BioGRID) [PMID 32296183]; SPAG8 (IntAct/BioGRID) [PMID 25416956]; SPART (BioGRID) [PMID 35198878]; SPG21 (IntAct/BioGRID) [PMID 21516116, 25416956, 32296183, 35198878]; SSBP1 (BioGRID) [PMID 32937373]; SSRP1 (BioGRID) [PMID 32937373]; STIM2 (BioGRID) [PMID 35198878]; STX12 (IntAct/BioGRID) [PMID 25416956, 31515488, 32296183]; STXBP5 (BioGRID) [PMID 35198878]; SUGP2 (BioGRID) [PMID 35198878]; SUMO1 (IntAct/BioGRID) [PMID 25416956]; SUPT16H (BioGRID) [PMID 32937373].
DTX2 interacts with TASOR (BioGRID) [PMID 35198878]; TBX15 (IntAct/BioGRID) [PMID 32296183]; TCF20 (BioGRID) [PMID 35198878]; TCF3 (BioGRID) [PMID 35198878]; TEKT5 (IntAct/BioGRID) [PMID 32296183]; TENT2 (IntAct/BioGRID) [PMID 32296183]; TFAP2A (BioGRID) [PMID 35198878]; TFAP2D (BioGRID) [PMID 35198878]; TMEM209 (BioGRID) [PMID 35198878]; TMEM42 (IntAct/BioGRID) [PMID 32296183]; TMPO (BioGRID) [PMID 32937373]; TNRC6A (BioGRID) [PMID 35198878]; TOP3B (BioGRID) [PMID 35748872]; TOR1AIP1 (BioGRID) [PMID 35198878]; TRIB3 (IntAct/BioGRID) [PMID 32296183]; TRIM25 (BioGRID) [PMID 29117863]; TRIM35 (IntAct/BioGRID) [PMID 32296183]; TRIM54 (IntAct/BioGRID) [PMID 25416956, 32296183]; TRIP13 (IntAct/BioGRID/HPRD) [PMID 16189514]; TRIP6 (IntAct/BioGRID) [PMID 25416956]; UBE2D1 (IntAct/BioGRID) [PMID 21516116, 25416956, 32296183, 36197986]; UBE2D2 (IntAct/BioGRID) [PMID 32296183, 32937373]; UBE2D3 (IntAct/BioGRID) [PMID 25416956, 32296183]; UBE2D4 (IntAct/BioGRID/HPRD) [PMID 16189514, 19549727, 25416956, 31515488, 32296183]; UBQLN4 (IntAct/BioGRID/HPRD) [PMID 16713569].
DTX2 interacts with USP34 (BioGRID) [PMID 35198878]; USP54 (IntAct/BioGRID) [PMID 32296183]; USP6NL (BioGRID) [PMID 35198878]; USP7 (BioGRID) [PMID 35198878]; VAPB (BioGRID) [PMID 35198878]; VGLL3 (IntAct/BioGRID) [PMID 32296183, 35198878]; VSNL1 (IntAct/BioGRID/HPRD) [PMID 16189514, 25416956, 32296183]; WDR33 (BioGRID) [PMID 35198878]; WRN (BioGRID) [PMID 32937373]; WWTR1 (BioGRID) [PMID 35198878]; XRCC5 (BioGRID) [PMID 32937373]; XRCC6 (BioGRID) [PMID 32937373]; YAP1 (BioGRID) [PMID 35198878]; YES1 (BioGRID) [PMID 35198878]; YLPM1 (BioGRID) [PMID 35198878]; ZBTB2 (BioGRID) [PMID 35198878]; ZDHHC5 (BioGRID) [PMID 35198878]; ZNF148 (BioGRID) [PMID 35198878]; ZNF34 (BioGRID) [PMID 32296183]; ZNF503 (IntAct/BioGRID) [PMID 32296183]; ZNF521 (BioGRID) [PMID 32296183]; ZNF609 (BioGRID) [PMID 35198878]; ZNF620 (IntAct/BioGRID) [PMID 32296183]; ZNF641 (BioGRID) [PMID 21516116]; ZNF703 (BioGRID) [PMID 35198878].
DTX2 interacts with ZNF764 (IntAct/BioGRID) [PMID 32296183]; ZNF774 (IntAct/BioGRID) [PMID 32296183]; ZNF85 (IntAct/BioGRID) [PMID 32296183].